GO term: regulation of natural killer cell mediated cytotoxicity
Species: Macaca mulatta
Database: Gene Ontology annotations
Description: Any process that modulates the frequency, rate, or extent of natural killer cell mediated cytotoxicity.
Identifier: GO:0042269
Synonyms: regulation of natural killer cell mediated cell death; regulation of natural killer cell mediated cell killing; regulation of NK cell mediated cell death; regulation of NK cell mediated cell killing
Parent terms: is a regulation of leukocyte mediated cytotoxicity; is a regulation of natural killer cell mediated immunity
Regulates: regulates natural killer cell mediated cytotoxicity
Child terms with annotated genes: regulation of natural killer cell mediated cytotoxicity directed against tumor cell target (9); regulation of natural killer cell degranulation (3); negative regulation of natural killer cell mediated cytotoxicity (17); positive regulation of natural killer cell mediated cytotoxicity (22)
Aspect: biological process
Evidence codes: IBA biological aspect of ancestor; IEA electronic annotation; ISS sequence or structural similarity

Genes annotated directly (4):
- KLRB1 (killer cell lectin like receptor B1): involved in, IBA
- KLRC2 (killer cell lectin like receptor C2): involved in, IEA
- LEP (leptin): involved in, IEA; ISS
- PIK3R6 (phosphoinositide-3-kinase regulatory subunit 6): involved in, IBA; IEA

Further genes annotated to more specific terms (31):
- TIGIT (T cell immunoreceptor with Ig and ITIM domains)
- SERPINB9 (serpin family B member 9)
- CD226 (CD226 molecule)
- ARRB2 (arrestin beta 2)
- IL12B (interleukin 12B)
- PIK3C3 (phosphatidylinositol 3-kinase catalytic subunit type 3)
- HAVCR2 (hepatitis A virus cellular receptor 2)
- SLAMF6 (SLAM family member 6)
- PVR (PVR cell adhesion molecule)
- IL12A (interleukin 12A)
- AP1G1 (adaptor related protein complex 1 subunit gamma 1)
- MAMU-F (major histocompatibility complex, class I, F)
- CRTAM (cytotoxic and regulatory T cell molecule)
- IL21 (interleukin 21)
- KLRK1 (killer cell lectin like receptor K1)
- LILRB1 (leukocyte immunoglobulin like receptor B1)
- NCR3 (natural cytotoxicity triggering receptor 3)
- F6S178
- CLEC12B (C-type lectin domain family 12 member B)
- MAMU-E (major histocompatibility complex, class I, E)
- KLRC1 (killer cell lectin like receptor C1)
- TGFB1 (transforming growth factor beta 1)
- KLRD1 (killer cell lectin like receptor D1)
- GRB2 (growth factor receptor bound protein 2)
- RASGRP1 (RAS guanyl releasing protein 1)
- NECTIN2 (nectin cell adhesion molecule 2)
- LOC714190 (poliovirus receptor homolog)
- CD160 (CD160 molecule)
- INPP5D (inositol polyphosphate-5-phosphatase D)
- NECTIN4 (nectin cell adhesion molecule 4)
- CADM1 (cell adhesion molecule 1)
